Organism: Homo sapiens
Source: PTMsigDB
Category: kinase substrate sites curated by PhosphoSitePlus

Substrates and sites (34):
- BRCA1 (BRCA1 DNA repair associated): S988
- VHL (von Hippel-Lindau tumor suppressor): S111
- PKM (pyruvate kinase M1/2): S100
- MDM4 (MDM4 regulator of p53): S367; S342
- CDC25C (cell division cycle 25C): S216
- PML (PML nuclear body scaffold): S117
- CHEK2 (checkpoint kinase 2): S33; S435; S19; S260; S140; S516; S35; T68; T387; S379; T432; S120; T225; T383
- LATS2 (large tumor suppressor kinase 2): S446; S408; S380; S172
- REV3L (REV3 like, DNA directed polymerase zeta catalytic subunit): S1075
- E2F3 (E2F transcription factor 3): S124
- BAIAP2L1 (BAR/IMD domain containing adaptor protein 2 like 1): S331
- SIAH2 (siah E3 ubiquitin protein ligase 2): S68; T119; T26; S28
- MAPT (microtubule associated protein tau): S262
- FOXM1 (forkhead box M1): S361
- RB1 (RB transcriptional corepressor 1): S612
- PLIN2 (perilipin 2): Y232
- H1-2 (H1.2 linker histone, cluster member): T92; S55; T167; S36; S89
- AATF (apoptosis antagonizing transcription factor): S510; S143; S477
- BDNF (brain derived neurotrophic factor): T62
- INCENP (inner centromere protein): S91
- PSME3 (proteasome activator subunit 3): S247
- RBM28 (RNA binding motif protein 28): S122
- PLIN3 (perilipin 3): Y251
- CDC25A (cell division cycle 25A): S279; S124; S178; S293
- ELAVL1 (ELAV like RNA binding protein 1): T118; S100; S88
- E2F1 (E2F transcription factor 1): S364
- TRIM28 (tripartite motif containing 28): S473
- BECN1 (beclin 1): S93; S90
- AURKB (aurora kinase B): S331
- BLM (BLM RecQ like helicase): T182
- XRCC1 (X-ray repair cross complementing 1): S210; T284; S184
- TP53 (tumor protein p53): S37; T18; S366; S20; S378; S15
- TTK (TTK protein kinase): T288
- CDK11B (cyclin dependent kinase 11B): S752

Kinase: Chk2/CHEK2
